negative regulation of glutamine transport
Mus musculus, Gene Ontology annotations

Any process that stops, prevents or reduces the frequency, rate or extent of glutamine transport.

Identifier: GO:2000486
Parent terms: is a negative regulation of organic acid transport; is a negative regulation of amino acid transport; is a regulation of glutamine transport
Regulates: negatively regulates L-glutamine transport
Aspect: biological process
Evidence codes: IEA electronic annotation; ISO sequence orthology

Genes annotated directly (1):
- Lep (leptin): involved in, ISO; IEA
